Organism: Bos taurus
Source: Gene Ontology annotations
Aspect: molecular function
Evidence codes: IBA biological aspect of ancestor; IEA electronic annotation; ISS sequence or structural similarity

Genes annotated directly (2):
- PRODH: enables, IEA; IBA; ISS
- PRODH2: enables, IEA; ISS

GO term: proline dehydrogenase activity
Catalysis of the reaction: L-proline + a quinone = (S)-1-pyrroline-5-carboxylate + a quinol + H+.
Identifier: GO:0004657
Synonyms: proline oxidase activity
Parent terms: is a oxidoreductase activity, acting on the CH-NH group of donors, quinone or similar compound as acceptor
